Organism: Sus scrofa
Source: Gene Ontology annotations
Aspect: molecular function
Evidence codes: IBA biological aspect of ancestor; IEA electronic annotation

Genes annotated directly (2):
- GNPTAB (N-acetylglucosamine-1-phosphate transferase subunits alpha and beta): enables, IEA; IBA
- DPAGT1: enables, IEA

GO term: UDP-N-acetylglucosamine-lysosomal-enzyme N-acetylglucosaminephosphotransferase activity
Catalysis of the reaction: UDP-N-acetyl-D-glucosamine + lysosomal-enzyme D-mannose = UMP + lysosomal-enzyme N-acetyl-D-glucosaminyl-phospho-D-mannose.
Identifier: GO:0003976
Parent terms: is a phosphotransferase activity, for other substituted phosphate groups
